EHF (ETS homologous factor)
Homo sapiens, ChEA3 tissue library, skin

Content: genes co-expressed with the factor in samples of this tissue

Co-expressed genes (300):
CRYBG1, SLC6A14, TP63, SLK, MICAL2, GALNT3, FAM110C, ITGA6, DAPP1, PTBP3, CDS1, ZNF185, PATJ, BMAL2, DSG3, STRN, EGFR, MCL1, MAP3K9, FAT2, FGD6, ATP5MC1P6, RNF128, MAP7, MAPK6,
RAB27B, ESRP1, NCKAP1, DST, B3GNT5, PPP4R1, FRMD4B, CAMSAP2, SOWAHC, PAX9, ADAM17, NET1, NLRP3P1, DSG2, MYO5B, MYO5C, KDM1B, HSPA4L, TMEM154, IL36R, TGFA, CPD, KDM7A, SLC38A1, RASSF6,
P2RY2, UNGP3, WASL, GBP6, MAOA, CDH26, FERMT1, SACK1B, CDH1, LAMC2, MPZL2, MARK1, BHLHE40, GCOM1, MTSS1, AHNAK2, EDARADD, UBE2H, HECTD1, AFDN, ATP2C2, PTP4A1, GJB2, RCOR1, TC2N,
FAR1, BNC1, CDCP1, VPS4B, RBBP8, RIOK3, ENTPD3, IRF6, TNFRSF10A, OR2C3, NDRG1, ANXA3, PKP2, ARHGAP32, ELF1, PTPN3, KIAA1671, KRT19, IQGAP1, CELSR1, CEACAM6, CHMP4C, AREG, CERS6, AFF4,
SEMA3C, CMTM4, RNF43, FLNB, ATP11B, GCLC, IL18R1, LNX2, ARHGEF34P, ITGA2, GPCPD1, MAST4, LRBA, KTN1, MBOAT2, COL17A1, VEGFA, YAP1, RP6-191P20.3, SMURF1, CTNND1, GM2A, JAG1, ITSN2, MET,
CLCA2, PLEKHG3, SEL1L3, PTPRE, LPAR3, CAST, ERRFI1, MTND4P20, DOK7, LAMB3, MTUS1, DSC2, KRT17P1, PLXNA2, SDC1, ARL5B, MXD1, SPDEF, ABCA12, MAPK13, PPIP5K1, PPL, DENND6A, SPIRE1, CCNG2,
SCYL2, ZNF770, ARHGAP5, TNFRSF21, GPR87, LRRC8C, SOWAHB, SERPINB5, ARHGEF28, PLS1, TCF20, ADGRF4, EMB, DIP2B, RP11-17P16.2, PRSS22, RP11-250H24.2, ERMP1, GRHL1, PTGFRN, BAIAP2L1, TMOD3, TMEM45B, RP11-689E3.2, LAMA3,
IL1RAP, IL1A, ITGB6, USP25, ARHGEF5, PMEPA1, PDS5A, ST6GALNAC1, MYO1B, EPB41L4B, STON2, SLC25A15P5, PCDHAC2, NECTIN1, RPEP6, COL4A6, INAVA, ITGB4, RP11-666O2.4, S100A14, GAREM1, TMEM123, PELI1, FUT3, F11R,
ARPP19, KLF7, TMPRSS11E, TFCP2L1, GSDMC, LIMK2, ITGA3, CAB39, CDH3, MIB1, TMPRSS4, AP1S3, SPINT2, DOCK9, ST14, HES1, KHNYN, PTPRK, RC3H2, DHRS9, EIF2AK3, FHIP1A, BICD2, RAPGEF5, SELENOI,
AGR2, PITPNM3, TPD52, USP38, MACC1, PLCXD2, CCDC186, SEMA4B, C22orf23, ETS2, STK39, PPP4R3B, N4BP1, C1orf116, STX6, ARHGEF12, DSP, HBEGF, XDH, NRIP1, CDC50B, SYK, HMGB3P8, CORO2A, TAS2R6P,
SCD, KCNQ1, TMPRSS11D, PROSER2, SLITRK6, FOXA1, RNF144B, TMPRSS11F, XPR1, CEBPG, GNAL, ALDH1A3, SLC20A2, KCNK1, GPX3, WWC1, B3GNT3, KLHL2, AL022345.7, ESRP2, LUZP1, TOP1, EFNB1, RPS6KA1, SGMS2,
ARB2BP, SACK1F, ZFYVE9, YME1L1, YWHAZ, TCP11L2, DDIT4, ADAD1P2, XPOT, NUP58, LAD1, RPS6KA3, MST1R, DEF6, RBM47, TBL1Y, YES1, COL7A1, RNF6, DSC3, ATP2A2, THEMIS3P, UBQLN1, IL18, PTHLH
